microRNA set: GO0045657 positive regulation of monocyte differentiation
Species: Homo sapiens
Database: miEAA, miRWalk GO mature

microRNAs (28):
hsa-miR-101-3p, hsa-miR-106b-5p, hsa-miR-1226-3p, hsa-miR-130a-3p, hsa-miR-130b-3p, hsa-miR-148b-3p, hsa-miR-149-5p, hsa-miR-155-5p, hsa-miR-15a-5p, hsa-miR-16-5p, hsa-miR-18a-5p, hsa-miR-192-5p, hsa-miR-215-5p, hsa-miR-221-3p, hsa-miR-26b-5p, hsa-miR-29b-3p, hsa-miR-29c-3p, hsa-miR-30a-5p, hsa-miR-30b-5p, hsa-miR-30c-5p, hsa-miR-324-5p, hsa-miR-335-5p, hsa-miR-340-5p, hsa-miR-342-3p, hsa-miR-505-3p,
hsa-miR-744-5p, hsa-miR-93-3p, hsa-miR-93-5p
